# mmu-miR-346-5p

Organism: Mus musculus
Source: RegNetwork

Targets (224):
Ift38 Creb1 Tmtc2 Trp53inp2 Ppp1r12a Scn8a Nrip1 Robo3 Cnot2 Pcbp4 Sorcs3 Zswim4 Gsk3b Nrarp Casr Lrp6 Alx4 Cntfr Wnk2 Mapk9 Usp10 Ppp1ca Btbd17 Srsf10 Prr9
Cebpe Fiz1 Hrk Zfc3h1 Caln1 Dapp1 Tubb5 Pigu Pbx1 Rhebl1 Cd5l Kras Slc33a2 Gria3 Acbd6 Tmem38a Snn D7Ertd443e Lif Tnfrsf12a Barhl2 Selenom Rbm8a AI467606 Ajap1
Gm4814 Rbm39 Rcl1 Bicdl2 Rad54l2 Barx1 Flnc Fastk Uqcrc1 Esrra Igf2bp1 Gm815 Smad4 Plin2 Cpt1b Ephb3 Dnaaf8 Arhgef40 Nipbl Gabbr2 Nr1h3 Eva1a Bcl3 Sbno2 Qki
AI661453 Arhgef3 Rem2 Vegfa Ncoa5 Rgs9 Slc4a8 Ahsg Bcl2l11 Zbtb4 Sema6b Zfp148 Otud5 Rapgefl1 Mylk2 Dcun1d4 Szrd1 Nrbf2 H13 Spen Col2a1 S100a13 Surf4 Mtg2 Bcl6
Lgi1 Ca7 Adam22 Vash1 Samd12 Mbnl1 Pik3r3 Nlgn2 Ccdc78 Cnih2 Actn4 Lamc2 Socs7 Plekhm2 Zdhhc7 Adgrb1 Setdb1 Ccdc136 Ebf4 Ndel1 Katnip Sf1 Plekhg3 Cnnm1 B3gnt8
Zfp113 Ncoa7 Slc24a3 Vsig8 Neurog2 Atf6 Aph1a Fam131a Smarcd1 Csnk2a2 Slc39a7 D430041D05Rik Creld1 Scml4 Klf4 Strn3 Slc10a4-ps Dpysl5 Cyb561d1 Gcsam Dnajc7 Mapre1 Fshr Gm7276 Nfib
Eif4e1b Tcap Chtf8 Ttll13 Oser1 Zfp609 Eif2b5 Alpl Smad3 Lrrc4c Zbtb25 Kcnc1 Snd1 Erich4 Hira Csnk1d Adamts8 Phf5a Tmem121 Hebp1 Nudc Ikbkg Vps37d Hbp1 Ing3
Xpnpep1 Rdx Arap3 Cnksr2 Flna Pfn2 Spmap2l BC026585 Chd3 Tbx20 Colgalt1 Mast4 Wnt2b Ppp1r3d Nodal Fcrl2 Prrg2 Eif3j1 Traf4 Nhsl3 Anapc5 Adra1b Man1c1 Mctp2 Grin1
Ssbp3 Htra1 Insig2 Gramd1a Myh7b Prrc2b Lingo1 Harbi1 Prickle2 Ndrg1 Nacc2 Pcdh12 Efna4 Cpsf7 Zbtb11os1 Ccdc122 Dmac1 Ldha Enkd1 Chmp4b Galt Aff1 Izumo1 Fgf17
